Gene set: hypolipoproteinemia
Species: Homo sapiens
Database: Harmonizome dataset HPO Gene-Disease Associations
Link: http://compbio.charite.de/hpoweb/showterm?id=HP:0010981
Set type: phenotype
Association: gene-phenotype associations by mapping disease genes to disease phenotypes
Measurement: association by data aggregation

Genes (17):
CCT5 APOB ALMS1 PPP1R3A LMNA APOA5 ABCA1 SAR1B LCAT APOA1 SMPD1 MTTP PPARG APOC3 SLC25A13 ANGPTL3 PANK2
